# mitochondrial DNA depletion syndrome 15

Organism: Homo sapiens
Source: Rat Genome Database disease ontology annotations
Evidence codes: IAGP association of genotype and phenotype

A mitochondrial DNA depletion syndrome that is characterized by severe intrauterine growth restriction, neonatal-onset hypoglycemia and liver dysfunction, mitochondrial DNA depletion in liver and skeletal muscle, and abnormal mitochondrial morphology observed in skeletal muscle and has material basis in homozygous mutation in the TFAM gene on chromosome 10q21.

Genes annotated directly (1):
- TFAM (transcription factor A, mitochondrial): IAGP from OMIM; IAGP from ClinVar PMID:25741868; IAGP from ClinVar PMID:28492532

Identifier: DOID:0080337
Synonyms: mitochondrial DNA depletion syndrome 15 (hepatocerebral type); MTDPS15; TFAM-related condition
Parent terms: is a autosomal recessive disease; is a mitochondrial DNA depletion syndrome; is a hepatic encephalopathy; is a mitochondrial myopathy
